GO term: ribonuclease III activity
Species: Candidozyma auris
Database: Gene Ontology annotations
Description: Catalysis of the endonucleolytic cleavage of RNA with 5'-phosphomonoesters and 3'-OH termini; makes two staggered cuts in both strands of dsRNA, leaving a 3' overhang of 2 nt.
Identifier: GO:0004525
Parent terms: is a RNA endonuclease activity producing 5'-phosphomonoesters, hydrolytic mechanism; is a double-stranded RNA-specific ribonuclease activity
Aspect: molecular function
Evidence codes: IEA electronic annotation

Genes annotated directly: enables, IEA (9):
B9J08_001607 B9J08_003749 B9J08_004039 B9J08_005060 CJI97_001703 CJI97_001861 CJI97_003823 CJI97_003985 CJI97_005144
